Organism: Homo sapiens
Source: Harmonizome dataset GO Biological Process Annotations 2015
Set type: biological process

Genes (260):
AK7, APC, ARHGEF10, ARHGEF2, ASPM, ATAD1, ATXN3, ATXN7, AUNIP, AURKA, AURKB, AURKC, AXIN1, BBS2, BBS4, BICD1, BICD2, BIRC2, BIRC3, BIRC5, BIRC7, BIRC8, BUB3, CAMSAP2, CAMSAP3,
CAPN6, CAV3, CCDC8, CCDC87, CCSER2, CDC42BPA, CDK1, CDK5RAP2, CENPA, CENPE, CEP120, CEP126, CEP20, CEP350, CEP43, CEP57, CEP57L1, CEP63, CEP72, CFAP46, CFAP74, CGN, CHAMP1, CHD3, CHD4,
CHEK2, CHP1, CIB1, CKAP5, CLASP1, CLASP2, CLIP1, CNP, CNTN2, CPAP, CRIPT, CRYAB, CSNK1D, CUL7, CUL9, DAG1, DCTN2, DCTN6, DICER1, DISC1, DOCK7, DVL1, DYNC1H1, DYNC1LI2, DYNLT1,
EML1, ESPL1, EYA1, FBXO5, FER, FGF10, FGF13, FIGN, FIGNL1, FLNA, FMN2, GABARAP, GAPDH, GAS2L3, GCC2, GPSM2, HAUS1, HAUS2, HAUS3, HAUS4, HAUS5, HAUS6, HAUS7, HAUS8, HDAC3,
HOOK3, HTT, IFT172, IFT88, INO80, INSC, INTS13, JHY, KATNA1, KATNAL1, KATNAL2, KIF11, KIF14, KIF18A, KIF18B, KIF19, KIF20A, KIF24, KIF2A, KIF2B, KIF2C, KIF3B, KIFC1, KIZ, KNL1,
KNSTRN, LMNA, MAP10, MAP1A, MAP1B, MAP1S, MAP2, MAP4, MAP6, MAP6D1, MAP7, MAP7D1, MAP7D2, MAP7D3, MAP9, MAPT, MARK4, MID1, MOS, MTCL1, MYBL2, MYH9, NAIP, NAV1, NCOR1,
NDC80, NDE1, NDEL1, NEFH, NEFL, NEFM, NEK2, NEK6, NEK7, NEURL1, NIN, NLRC4, NTMT1, NUMA1, NUSAP1, OBSL1, OFD1, PAFAH1B1, PARD3, PAX6, PCM1, PCNT, PEX14, PLA2G3, PLK1,
PLK2, PLK3, PPP2R3C, PRKCZ, PSRC1, PTK2, PTPA, RAB11A, RAN, RANBP10, RANBP9, RB1, RCC1, RGS14, RHOA, RNF19A, RP1, RSPH1, RSPH4A, RSPH9, SEH1L, SGO1, SLAIN2, SMC1A, SMC3,
SON, SPAG5, SPAST, SPC25, SPDL1, SPEF2, SPICE1, SPIRE1, SPIRE2, SPRY1, SPRY2, SRGAP2, SRGAP2C, SS18, STARD9, STIL, STMN1, STMN3, STMN4, STMND1, SUN2, TACC1, TACC2, TACC3, TBCE,
TEX14, TNKS, TPGS1, TPPP, TPPP3, TRDN, TRPV4, TTK, TTL, TTLL1, TTLL3, TTLL5, TTLL6, TUBA1B, TUBB, TUBB1, TUBB4B, TUBG1, TUBG2, TUBGCP2, TUBGCP3, TUBGCP4, TUBGCP5, TUBGCP6, UBE2B,
ULK4, UXT, VAMP4, VPS4A, VPS4B, WEE1, XIAP, ZNF207, ZPR1, ZW10

Gene list: microtubule cytoskeleton organization
A process that is carried out at the cellular level which results in the assembly, arrangement of constituent parts, or disassembly of cytoskeletal structures comprising microtubules and their associated proteins. (Gene Ontology, GO_0000226)
Link: http://amigo.geneontology.org/amigo/term/GO:0000226
